# Mitotic Metaphase and Anaphase

Organism: Homo sapiens
Source: miEAA, miRPathDB Reactome mature

microRNAs (22):
hsa-miR-92a-1-5p hsa-miR-331-3p hsa-miR-885-5p hsa-miR-100-5p hsa-miR-6507-3p hsa-miR-3613-3p hsa-miR-192-5p hsa-miR-215-5p hsa-miR-651-3p hsa-miR-193b-3p hsa-miR-605-5p hsa-miR-423-3p hsa-miR-1911-5p hsa-miR-324-5p hsa-miR-3126-3p hsa-miR-615-3p hsa-miR-16-5p hsa-miR-653-5p hsa-miR-5003-5p hsa-miR-216b-5p hsa-miR-149-5p hsa-miR-92a-3p
